Organism: Mus musculus (genes given as human orthologs)
Source: Harmonizome dataset MPO Gene-Phenotype Associations
Set type: phenotype
Association: gene-phenotype associations from phenotyping studies of knockout mice
Measurement: association by various assays depending on phenotype

Genes (36):
EPB41L5, KLF15, ATP8B2, NR1D2, SLC13A5, CPT1C, THRB, AQP9, MYO7A, NSUN2, SNAP47, GNAS, BSCL2, FABP2, VAMP7, PDK4, LIPE, PLIN1, PEDS1, CAV1, LGALS12, GLG1, PARVB, CES1, AQP7,
SYT1, PDE3B, PRPSAP2, MRAP2, SLC25A4, DOP1B, CDH23, MYSM1, MGLL, SETMAR, P2RY13

Gene set: abnormal glycerol level
abnormal level of trihydroxy sugar alcohols that are precursors for synthesis of triacylglycerols, and of phospholipids and cellular glucose in the liver and adipose tissue; fat catabolism results in the release of glycerol and fatty acids into the bloodstream to be used as an energy source (Mammalian Phenotype Ontology, MP_0003439)
Link: http://www.informatics.jax.org/searches/Phat.cgi?id=MP:0003439
